monoatomic ion channel activity (GO:0005216)
Rattus norvegicus, miEAA, GO Annotations indirect mature

microRNAs (2):
- rno-miR-223-3p
- rno-miR-133a-3p
